Organism: Xenopus tropicalis
Source: Gene Ontology annotations
Aspect: biological process
Evidence codes: IBA biological aspect of ancestor

Genes annotated directly (1):
- gata3 (GATA binding protein 3): involved in, IBA

Further genes annotated to more specific terms (22):
lig4, sanbr, ltbr, mlh1, rnf168, acod1, aicda, pms2, acod1lb, rag1, hmces, rpsa, msh3, msh2, xrcc4, lyn, rag2, batf, tcf21, prkdc, acod1la, rev1

GO term: immune system development
The process whose specific outcome is the progression of an organismal system whose objective is to provide calibrated responses by an organism to a potential internal or invasive threat, over time, from its formation to the mature structure. A system is a regularly interacting or interdependent group of organs or tissues that work together to carry out a given biological process.
Identifier: GO:0002520
Parent terms: is a immune system process; is a system development; is a animal gross anatomical part developmental process
Child terms with annotated genes: somatic diversification of immune receptors (15); tolerance induction (4); hematopoietic or lymphoid organ development (3)
